Organism: Homo sapiens
Source: Gene Ontology annotations
Aspect: biological process
Evidence codes: IBA biological aspect of ancestor; IDA direct assay; IEA electronic annotation; IMP mutant phenotype; ISS sequence or structural similarity

Genes annotated directly (8):
- ARHGAP21 (Rho GTPase activating protein 21): involved in, IDA PMID:20525016; IBA
- CDC42 (cell division cycle 42): involved in, ISS
- COPG1 (coat protein complex I subunit gamma 1): involved in, ISS; IEA
- NHERF1 (NHERF family PDZ scaffold protein 1): involved in, IMP (occurs in intestinal epithelial cell; happens during gland morphogenesis; happens during establishment of epithelial cell apical/basal polarity) PMID:24862762
- PDCD10 (programmed cell death 10): involved in, IMP (occurs in cell leading edge; happens during wound healing, spreading of cells) PMID:20332113
- RIPOR1 (RHO family interacting cell polarization regulator 1): involved in, IMP PMID:27807006
- STK25 (serine/threonine kinase 25): involved in, IMP (occurs in cell leading edge; happens during wound healing, spreading of cells) PMID:20332113
- YWHAZ (tyrosine 3-monooxygenase/tryptophan 5-monooxygenase activation protein zeta): involved in, IMP (occurs in cell leading edge; happens during wound healing, spreading of cells) PMID:20332113

GO term: establishment of Golgi localization
The directed movement of the Golgi to a specific location.
Identifier: GO:0051683
Synonyms: establishment of Golgi apparatus localization; establishment of Golgi body localization; establishment of Golgi localisation
Parent terms: is a Golgi localization; is a establishment of localization in cell; is a establishment of organelle localization
